Organism: Bos taurus
Source: Gene Ontology annotations
Aspect: biological process
Evidence codes: IEA electronic annotation

Genes annotated directly (1):
- SLC17A9 (solute carrier family 17 member 9): involved in, IEA

Further genes annotated to more specific terms (6):
LRRC8B, LRRC8C, LRRC8E, SHOC2, SLC19A1, SLC46A2

GO term: guanine nucleotide transmembrane transport
The process in which a guanyl nucleotide is transported across a membrane.
Identifier: GO:1903790
Synonyms: guanyl nucleotide transmembrane transport
Parent terms: is a guanine nucleotide transport; is a purine-containing compound transmembrane transport; is a nucleotide transmembrane transport
Child terms with annotated genes: cyclic-GMP-AMP transmembrane import across plasma membrane (6)
